Organism: Homo sapiens
Source: miEAA, miRBase Seed family mature

microRNAs (1):
- hsa-miR-4633-5p

microRNA set: UAUGCCU
